Organism: Homo sapiens
Source: Orphanet rare diseases and associated genes

Associated genes (1):
- KMT2A (lysine methyltransferase 2A): part of a fusion gene, PMID:30487223

Disease: B-lymphoblastic leukemia/lymphoma with t(v;11q23.3)
Identifier: ORPHA:585918
Parent terms: is a B-lymphoblastic leukemia/lymphoma with recurrent genetic abnormality
